# peptide catabolic process

Organism: Escherichia coli K-12
Source: Gene Ontology annotations
Aspect: biological process
Evidence codes: IBA biological aspect of ancestor; IEA electronic annotation; IGI genetic interaction; IMP mutant phenotype

The chemical reactions and pathways resulting in the breakdown of peptides, compounds of 2 or more (but usually less than 100) amino acids where the alpha carboxyl group of one is bound to the alpha amino group of another.

Genes annotated directly (5):
- pepA (aminopeptidase A/I): acts upstream of or within, IMP PMID:355237
- pepB (aminopeptidase B): acts upstream of or within, IGI with pepA, pepD, pepN, pepQ PMID:355237
- pepD (peptidase D): acts upstream of or within, IGI with pepA, pepB, pepN, pepQ PMID:355237 | involved in, IBA
- pepQ (Xaa-Pro dipeptidase): acts upstream of or within, IGI with pepA, pepB, pepD, pepN PMID:355237
- pepT (peptidase T): involved in, IEA

Identifier: GO:0043171
Synonyms: peptide breakdown; peptide catabolism; peptide degradation
Parent terms: is a peptide metabolic process; is a catabolic process
